Organism: Homo sapiens
Source: miEAA, miRTarBase mature

microRNAs (3):
hsa-miR-199a-5p hsa-miR-1908-5p hsa-miR-199a-3p

microRNA set: APOE
